# trans-hexaprenyltranstransferase activity (GO:0000010)

Organism: Homo sapiens
Source: miEAA, GO Annotations indirect mature

microRNAs (7):
- hsa-miR-106b-5p
- hsa-miR-124-3p
- hsa-miR-142-3p
- hsa-miR-148b-3p
- hsa-miR-26b-5p
- hsa-miR-320a-3p
- hsa-miR-98-5p
